cell redox homeostasis
Candida dubliniensis CD36, Gene Ontology annotations

Any process that maintains the redox environment of a cell or compartment within a cell.

Identifier: GO:0045454
Parent terms: is a cellular homeostasis
Aspect: biological process
Evidence codes: IEA electronic annotation

Genes annotated directly (3):
- CD36_86140 (peroxiredoxin): acts upstream of or within, IEA
- SOD1 (superoxide dismutase): acts upstream of or within, IEA
- CD36_60860 (peroxiredoxin): acts upstream of or within, IEA
